Organism: Schizosaccharomyces pombe
Source: PomBase single-locus phenotype annotations

Genes whose perturbation gives this phenotype (1):
- ggt2 (gamma-glutamyltranspeptidase Ggt2): ggt2+ (wild_type, Overexpression, cell growth assay) PMID:15920625

Phenotype: resistance to diethyl maleate
An increased chemical resistance phenotype observed in the vegetative growth phase of the life cycle in which cells grow in the presence of a higher concentration of diethyl maleate than normal.
Identifier: FYPO:0001518
Synonyms: resistance to DEM; resistance to diethyl maleate during vegetative growth; resistant to diethyl maleate
Parent terms: is a increased resistance to chemical during vegetative growth
